Gene set: Connective tissue disorder due to lysyl hydroxylase-3 deficiency ORPHA:300284
Species: Homo sapiens
Database: Enrichr library Orphanet Augmented 2021
Set type: genes associated with a disease
Resource: http://www.orphadata.org/

Genes (101):
- CALR (calreticulin)
- CHID1 (chitinase domain containing 1)
- SLC35B2 (solute carrier family 35 member B2)
- MFSD12 (major facilitator superfamily domain containing 12)
- HGS (hepatocyte growth factor-regulated tyrosine kinase substrate)
- GPAA1 (glycosylphosphatidylinositol anchor attachment 1)
- TBL2 (transducin beta like 2)
- SLC39A13 (solute carrier family 39 member 13)
- SLC39A1 (solute carrier family 39 member 1)
- COLGALT1 (collagen beta(1-O)galactosyltransferase 1)
- TNFRSF12A (TNF receptor superfamily member 12A)
- MOGS (mannosyl-oligosaccharide glucosidase)
- TRAF7 (TNF receptor associated factor 7)
- AGRN (agrin)
- ACTN4 (actinin alpha 4)
- LONP1 (lon peptidase 1, mitochondrial)
- LMF2 (lipase maturation factor 2)
- SLC4A2 (solute carrier family 4 member 2)
- TRAM2 (translocation associated membrane protein 2)
- POMGNT1 (protein O-linked mannose N-acetylglucosaminyltransferase 1 (beta 1,2-))
- KDELR1 (KDEL endoplasmic reticulum protein retention receptor 1)
- NCLN (nicalin)
- VAT1 (vesicle amine transport 1)
- MYO1C (myosin IC)
- TRIP6 (thyroid hormone receptor interactor 6)
- SH3GL1 (SH3 domain containing GRB2 like 1, endophilin A2)
- PIGT (phosphatidylinositol glycan anchor biosynthesis class T)
- SEC61A1 (SEC61 translocon subunit alpha 1)
- DDOST (dolichyl-diphosphooligosaccharide--protein glycosyltransferase non-catalytic subunit)
- G6PC3 (glucose-6-phosphatase catalytic subunit 3)
- P4HB (prolyl 4-hydroxylase subunit beta)
- SLC52A2 (solute carrier family 52 member 2)
- SLC38A10 (solute carrier family 38 member 10)
- MAN1B1 (mannosidase alpha class 1B member 1)
- CHST14 (carbohydrate sulfotransferase 14)
- NAGLU (N-acetyl-alpha-glucosaminidase)
- GANAB (glucosidase II alpha subunit)
- TMEM214 (transmembrane protein 214)
- SHC1 (SHC adaptor protein 1)
- QSOX1 (quiescin sulfhydryl oxidase 1)
- TMED9 (transmembrane p24 trafficking protein 9)
- SLC39A7 (solute carrier family 39 member 7)
- HACL2 (2-hydroxyacyl-CoA lyase 2)
- HM13 (histocompatibility minor 13)
- HYAL2 (hyaluronidase 2)
- PDIA4 (protein disulfide isomerase family A member 4)
- KDELR2 (KDEL endoplasmic reticulum protein retention receptor 2)
- SERPINH1 (serpin family H member 1)
- PIEZO1 (piezo type mechanosensitive ion channel component 1 (Er blood group))
- GMPPA (GDP-mannose pyrophosphorylase A)
- ARFGAP1 (ARF GTPase activating protein 1)
- CHPF2 (chondroitin polymerizing factor 2)
- MARVELD1 (MARVEL domain containing 1)
- YKT6 (YKT6 vesicular SNARE protein)
- PLBD2 (phospholipase B domain containing 2)
- PPIB (peptidylprolyl isomerase B)
- SLC35C1 (solute carrier family 35 member C1)
- POFUT1 (protein O-fucosyltransferase 1)
- GALNT2 (polypeptide N-acetylgalactosaminyltransferase 2)
- SND1 (staphylococcal nuclease and tudor domain containing 1)
- FSTL3 (follistatin like 3)
- MYDGF (myeloid derived growth factor)
- TSPAN4 (tetraspanin 4)
- LMNA (lamin A/C)
- ADAM15 (ADAM metallopeptidase domain 15)
- VKORC1 (vitamin K epoxide reductase complex subunit 1)
- CD151 (CD151 molecule (Raph blood group))
- DPP9 (dipeptidyl peptidase 9)
- TMEM161A (transmembrane protein 161A)
- IRAK1 (interleukin 1 receptor associated kinase 1)
- PHLDA2 (pleckstrin homology like domain family A member 2)
- SPR (sepiapterin reductase)
- ATAD3A (ATPase family AAA domain containing 3A)
- GBA1 (glucosylceramidase beta 1)
- C11orf24 (chromosome 11 open reading frame 24)
- RRBP1 (ribosome binding protein 1)
- RHBDF1 (rhomboid 5 homolog 1)
- PRKCSH (PRKCSH beta subunit of glucosidase II)
- CHPF (chondroitin polymerizing factor)
- MGAT4B (alpha-1,3-mannosyl-glycoprotein 4-beta-N-acetylglucosaminyltransferase B)
- LRRC59 (leucine rich repeat containing 59)
- SCAMP3 (secretory carrier membrane protein 3)
- VARS1 (valyl-tRNA synthetase 1)
- PLCB3 (phospholipase C beta 3)
- PLOD3 (procollagen-lysine,2-oxoglutarate 5-dioxygenase 3)
- AKT1S1 (AKT1 substrate 1)
- NIBAN2 (niban apoptosis regulator 2)
- RPN2 (ribophorin II)
- RHOC (ras homolog family member C)
- SURF4 (surfeit 4)
- ARHGDIA (Rho GDP dissociation inhibitor alpha)
- BMP1 (bone morphogenetic protein 1)
- YIF1A (Yip1 interacting factor homolog A, membrane trafficking protein)
- SIX5 (SIX homeobox 5)
- AP1S1 (adaptor related protein complex 1 subunit sigma 1)
- SLC25A1 (solute carrier family 25 member 1)
- SDF4 (stromal cell derived factor 4)
- FAM234A (family with sequence similarity 234 member A)
- PLOD1 (procollagen-lysine,2-oxoglutarate 5-dioxygenase 1)
- YIPF2 (Yip1 domain family member 2)
- POFUT2 (protein O-fucosyltransferase 2)
